microRNA set: CCUGCAC
Species: Gallus gallus
Database: miEAA, miRBase Seed family mature

microRNAs (1):
gga-miR-1677-5p
